# damaged DNA binding

Organism: Xenopus laevis
Source: Gene Ontology annotations
Aspect: molecular function
Evidence codes: IDA direct assay; IEA electronic annotation; ISS sequence or structural similarity

Binding to damaged DNA.

Genes annotated directly (2):
- xpa.L (xeroderma pigmentosum, complementation group A L homeolog): enables, IDA PMID:11420437; IDA PMID:11772010; IEA
- neil3.L (nei-like DNA glycosylase 3 L homeolog): enables, IDA PMID:30842657; IEA

Genes annotated directly: enables, IEA (16):
ddb2.L, ercc1.L, neil2.L, ogg1.L, polh.S, poli.S, polk.L, rad23b.L, rad23b.S, rev1.L, rev1.S, xndc1n.L, xpc.L, xrcc1.L, xrcc5.L, xrcc6.L

Genes annotated directly: enables, ISS (5):
- rpa2.S (replication protein A2 S homeolog)
- rpa1.L (replication protein A1 L homeolog)
- parp1.L (poly(ADP-ribose) polymerase 1 L homeolog)
- ercc4.L (excision repair cross-complementation group 4 L homeolog)
- rpa2.L (replication protein A2 L homeolog)

Further genes annotated to more specific terms (1):
- hmces.L (5-hydroxymethylcytosine binding, ES cell specific L homeolog)

Identifier: GO:0003684
Parent terms: is a DNA binding
Child terms with annotated genes: DNA-(abasic site) binding (1); single-strand break-containing DNA binding (1)
